Organism: Homo sapiens
Source: Harmonizome dataset HPO Gene-Disease Associations
Set type: phenotype
Association: gene-phenotype associations by mapping disease genes to disease phenotypes
Measurement: association by data aggregation

Genes (17):
- LEPR (leptin receptor)
- TRH (thyrotropin releasing hormone)
- SOX2 (SRY-box transcription factor 2)
- NDP (norrin cystine knot growth factor NDP)
- RFC2 (replication factor C subunit 2)
- OFD1 (OFD1 centriole and centriolar satellite protein)
- GLI3 (GLI family zinc finger 3)
- GTF2I (general transcription factor IIi)
- PTCH1 (patched 1)
- ANOS1 (anosmin 1)
- SCP2 (sterol carrier protein 2)
- CLIP2 (CAP-Gly domain containing linker protein 2)
- ELN (elastin)
- BAZ1B (bromodomain adjacent to zinc finger domain 1B)
- GTF2IRD1 (GTF2I repeat domain containing 1)
- TBL2 (transducin beta like 2)
- LIMK1 (LIM domain kinase 1)

Gene list: abnormality of the diencephalon
An abnormality of the Diencephalon, which together with the cerebrum (telencephalon) makes up the forebrain. (Human Phenotype Ontology, HP_0010662)
Link: http://compbio.charite.de/hpoweb/showterm?id=HP:0010662
